# abnormal body temperature homeostasis

Organism: Mus musculus (genes given as human orthologs)
Source: Harmonizome dataset MPO Gene-Phenotype Associations
Set type: phenotype
Association: gene-phenotype associations from phenotyping studies of knockout mice
Measurement: association by various assays depending on phenotype

any anomaly in the process in which an organism modulates or maintains its internal body temperature (Mammalian Phenotype Ontology, MP_0001777)

Genes (48):
HTR7, ARRDC3, EDN2, CCKAR, PRF1, PROKR2, ADK, ELOVL3, ARRB2, TRPV1, BSX, IL1R1, NMBR, HRH3, MEFV, PTGER3, OTC, GABBR1, PRNP, MEP1A, LEPR, HCRT, MCHR1, CLOCK, TYK2,
ADORA1, CCKBR, TACR1, ACSS1, IL1B, PPARG, RYR1, PER2, IL1RN, POU4F3, UCP1, PTGER1, SLC6A4, NOX3, HADH, ACHE, OMA1, A2M, PTGS2, ADCYAP1, APBA2, IL6, NTSR1

Link: http://www.informatics.jax.org/searches/Phat.cgi?id=MP:0001777
